Organism: Homo sapiens
Source: Harmonizome
Statements describing functions of genes distilled from biomedical publications

phl: IL10, PRR4
elp2: ELP2, STAT3
  elongator acetyltransferase complex subunit 2.  (NCBI Entrez Gene Database, 55250)
cepi17: AQP1, AQP5
cgbp: CXXC1, KMT2A, KMT2D, SETD1A
multidentate: DLG4, SDC1, TJP1
arhgap30: ARHGAP30, RHOU
  Rho GTPase activating protein 30.  (NCBI Entrez Gene Database, 257106)
d55: KCNE3, KCNQ1, TGFB1, TGFBR2
trit1: MFSD2A, MYCL, TRIT1
  tRNA isopentenyltransferase 1.  (NCBI Entrez Gene Database, 54802)
prestin: CASK, KCNQ4, SLC26A5
adenocarcinomaprevalent: EGFR, KRAS, NKX2-1
chrna3chrna5: CHRNA3, CHRNA5, CYP2A6, DBH
tffviiadependent: F10, F3
mcmbp: MCM5, MCM7, MCMBP, USP7
  minichromosome maintenance complex binding protein. This gene encodes a protein which is a component of the hexameric minichromosome maintenance (MCM) complex which regulates initiation and elongation of DNA. Multiple transcript variants encoding different isoforms have been found for this gene. [provided by RefSeq, Jan 2012] (NCBI Entrez Gene Database, 79892)
mllt3: DORIP1, DRD2, RACK1, MLLT3, PAX5, PPP1R1B
  myeloid/lymphoid or mixed-lineage leukemia (trithorax homolog, Drosophila); translocated to, 3.  (NCBI Entrez Gene Database, 4300)
gammacrystallinsare: CRYAA, CRYBB1, CRYGA
phldb2: PHLDB1, PHLDB2
  pleckstrin homology-like domain, family B, member 2.  (NCBI Entrez Gene Database, 90102)
binucleate: DIAPH3, SENP5, SFN
  two nuclei present per cell body when one is expected; often due to failed cytokinesis (Mammalian Phenotype Ontology, MP_0003708)
slc22a17: LCN2, SLC22A17
  solute carrier family 22, member 17.  (NCBI Entrez Gene Database, 51310)
rab40b: MMP2, MMP9, RAB40B
  RAB40B, member RAS oncogene family. The protein encoded by this gene has similarity to a yeast protein which suggests a role of the gene product in regulating secretory vesicles. [provided by RefSeq, Jul 2008] (NCBI Entrez Gene Database, 10966)
cyp2f1: CYP2A13, CYP2B6, CYP2F1
slc24a4: IRF4, SLC24A4
  solute carrier family 24 (sodium/potassium/calcium exchanger), member 4. This gene encodes a member of the potassium-dependent sodium/calcium exchanger protein family. Alternative splicing results in multiple transcript variants.[provided by RefSeq, Jul 2010] (NCBI Entrez Gene Database, 123041)
c2bbe1: SLC9A3, SP1, SP3
xs548fraxac1: CGGBP1, FMR1
azd1152: ABCB1, ABCG2, AURKB
st2l: IL33, IL33R, ST2, TLR2, TLR4, TMED1
sla: CIITA, RUNX1, RUNX1T1, SLA, SLC6A4
  Src-like-adaptor.  (NCBI Entrez Gene Database, 6503)
carrageenaninduced: BCL10, PRKAA1, SELENOP
lamp3: HPS5, LAMP3
  lysosomal-associated membrane protein 3. Dendritic cells (DCs) are the most potent antigen-presenting cells. Immature DCs efficiently capture antigens and differentiate into interdigitating dendritic cells (IDCs) in lymphoid tissues that induce primary T-cell responses (summary by de Saint-Vis et al., 1998 [PubMed 9768752]).[supplied by OMIM, Dec 2010] (NCBI Entrez Gene Database, 27074)
betareceptors: ADRB3, PDGFA, PDGFB, PDGFRA, PDGFRB
chrnb3: CHRNA3, CHRNA4, CHRNA6, CHRNB3, CHRNB4

Collection: GeneRIF Biological Term Annotations
